Organism: Homo sapiens
Source: Probes & Drugs

Targets (7):
- AR (androgen receptor): antagonist; biochemical pActivity 5.05
- NR3C2 (nuclear receptor subfamily 3 group C member 2): modulator, antagonist; biochemical pActivity 8.04; cellular pActivity 8.04; drug target
- NSD1 (nuclear receptor binding SET domain protein 1): cellular pActivity 4.92
- NSD2 (nuclear receptor binding SET domain protein 2): cellular pActivity 5.12
- NSD3 (nuclear receptor binding SET domain protein 3): biochemical pActivity 5.5
- PGR (progesterone receptor): antagonist; biochemical pActivity 6.38
- REP: biochemical pActivity 5.96

Compound: PF-03882845
